endoplasmic reticulum organization
Gallus gallus, Gene Ontology annotations

A process that is carried out at the cellular level which results in the assembly, arrangement of constituent parts, or disassembly of the endoplasmic reticulum.

Identifier: GO:0007029
Synonyms: endoplasmic reticulum organisation; ER organisation
Parent terms: is a organelle organization; part of endomembrane system organization
Child terms with annotated genes: endoplasmic reticulum membrane fusion (3); protein insertion into ER membrane (15); endoplasmic reticulum localization (1); endoplasmic reticulum polarization (1); endoplasmic reticulum tubular network organization (10); endoplasmic reticulum membrane organization (9)
Aspect: biological process
Evidence codes: IBA biological aspect of ancestor; IEA electronic annotation

Genes annotated directly (4):
- ATL2 (atlastin GTPase 2): involved in, IBA
- JAGN1 (jagunal homolog 1): involved in, IEA; IBA
- LRRK2 (leucine rich repeat kinase 2): involved in, IBA; IEA
- SPTSSBL (serine palmitoyltransferase small subunit B-like): involved in, IBA

Genes annotated directly: involved in, IEA (9):
BNIP1 LNPK MAPK15 SEC16A SEC16B TMCC1 TOR1AIP2 TOR1B VAPB

Further genes annotated to more specific terms (29):
- MMGT1 (membrane magnesium transporter 1)
- RAB10 (RAB10, member RAS oncogene family)
- A0A8V0ZKV7
- WDR83OS (WD repeat domain 83 opposite strand)
- TMEM170A (transmembrane protein 170A)
- PM5 (pM5 protein)
- EMC2 (ER membrane protein complex subunit 2)
- SHTN1 (shootin 1)
- EMC8 (ER membrane protein complex subunit 8)
- WNK1 (WNK lysine deficient protein kinase 1)
- VCPIP1 (valosin containing protein interacting protein 1)
- ARL6IP1 (ADP ribosylation factor like GTPase 6 interacting protein 1)
- STEEP1 (STING1 ER exit protein 1)
- DMTN (dematin actin binding protein)
- C20H20ORF24 (chromosome 20 open reading frame, human C20orf24)
- EMC3 (ER membrane protein complex subunit 3)
- SEC61A1 (Sec61 translocon alpha 1 subunit)
- GET4 (golgi to ER traffic protein 4)
- LPCAT3 (lysophosphatidylcholine acyltransferase 3)
- STX18 (syntaxin 18)
- EMC1 (ER membrane protein complex subunit 1)
- A0A8V0ZVF4
- NCLN (nicalin)
- WRB (tryptophan rich basic protein)
- EMC7 (ER membrane protein complex subunit 7)
- ZFYVE27 (zinc finger FYVE-type containing 27)
- REEP2 (receptor accessory protein 2)
- TMCO1 (transmembrane and coiled-coil domains 1)
- RTN1 (reticulon 1)
